# Idiopathic osteoarthritis

Organism: Homo sapiens
Source: Enrichr library DisGeNET
Set type: genes associated with a disease
Resource: https://www.disgenet.org

Genes (33):
BMP2, BMP4, BMPR1A, CCL8, CNGB1, COL1A1, COL2A1, COL9A1, ENPP1, EPHA8, ESR1, FGFR4, FRZB, GDF5, GH1, GHR, HCK, HFE, IGF1, IL1A, IL1B, LRRC32, NAMPT, PART1, PHB1,
PITX1, PTH2R, PTK2B, SFRP4, SMAD3, TNFAIP6, TPSG1, VDR
